Organism: Rattus norvegicus
Source: Gene Ontology annotations
Aspect: cellular component
Further genes annotated only to more specific terms: 1931
Evidence codes: IDA direct assay; IEA electronic annotation; ISO sequence orthology

Genes annotated directly (5):
- Ext1 (exostosin glycosyltransferase 1): is active in, IEA; ISO
- Ext2 (exostosin glycosyltransferase 2): is active in, IEA; ISO
- Plaa (phospholipase A2, activating protein): part of, IEA
- Rnf168 (ring finger protein 168): part of, IEA
- Scly (selenocysteine lyase): part of, IDA PMID:20164179

Genes annotated directly: part of, ISO (26):
Arid5b, Decr1, Dnmt3b, Dnmt3l, Fkrp, Fktn, Gba3, Gpihbp1, Gyg1, Hsd17b10, Lpl, Neu2, Pank1, Pcca, Pccb, Plod1, Qprt, Rtcb, Rxylt1, Suclg1, Trnt1, Ugt1a1, Ugt1a9, Ugt2b7, Uxs1,
Zbtb8os

Genes annotated directly: part of, IEA; ISO (12):
Grhpr, P3h3, Gys1, Calm2, Phf2, Ppcs, Trmt10c, P3h4, Dnmt3a, Sucla2, Calm3, Calm1

GO term: catalytic complex
A protein complex which is capable of catalytic activity.
Identifier: GO:1902494
Synonyms: enzyme complex
Parent terms: is a protein-containing complex
Child terms with annotated genes: phosphopyruvate hydratase complex (4); histone deacetylase complex (76); classical-complement-pathway C3/C5 convertase complex (5); telomerase holoenzyme complex (22); fatty acid synthase complex (1); proteasome core complex (22); calcium- and calmodulin-dependent protein kinase complex (5); guanylate cyclase complex, soluble (3); 1-alkyl-2-acetylglycerophosphocholine esterase complex (3); phenylalanine-tRNA ligase complex (2); DNA topoisomerase type II (double strand cut, ATP-hydrolyzing) complex (3); endopeptidase Clp complex (2); aminoacyl-tRNA synthetase multienzyme complex (12); glutamate-cysteine ligase complex (2); dynein complex (51); beta-catenin destruction complex (10); glutamyl-tRNA(Gln) amidotransferase complex (3); Elg1 RFC-like complex (3); box H/ACA snoRNP complex (6); SUMO activating enzyme complex (2); ribonuclease H2 complex (3); DNA helicase complex (4); elongator holoenzyme complex (6); tricarboxylic acid cycle heteromeric enzyme complex (14); proton-transporting ATP synthase complex (25); mRNA editing complex (3); tRNA-specific adenosine-34 deaminase complex (1); cytochrome complex (43); DNA ligase III-XRCC1 complex (1); gamma-secretase complex (9); catalytic step 1 spliceosome (72); catalytic step 2 spliceosome (118); phosphopantothenoylcysteine decarboxylase complex (1); tRNA-splicing ligase complex (8); ripoptosome (5); ubiquinone biosynthesis complex (6); nonsense-mediated decay complex (2); glucosidase complex (2); phosphatase complex (60); ATPase complex (141); heparanase complex (1); methylcrotonoyl-CoA carboxylase complex (2); endonuclease complex (50); exoribonuclease complex (24); GTPase complex (45); peptidase complex (147); beta-N-acetylhexosaminidase complex (2); oxidoreductase complex (166); transferase complex (1032); DNA repair complex (27)
